Transcription factor: TET3 (tet methylcytosine dioxygenase 3)
Species: Homo sapiens
Database: ChEA3 tissue library, muscle
Content: genes co-expressed with the factor in samples of this tissue

Co-expressed genes (299):
TSPYL4, MAPRE1, PLEKHG2, SGPL1, ADNP2, AJUBA, TANC1, C5orf24, DCLK2, VGLL4, SPTAN1, PRRC2B, ZBTB5, MTCL2, CDH2, CTNND1, KIF26B, SEPTIN5, CHD4, MEX3A, AKIRIN1, PRDM11, HIP1, TEAD2, LRRC1,
CYTH2, DCAF7, EHD4, PALM2AKAP2, CCNJL, LUZP1, TRIM44, RYBP, ARID1A, KCTD15, ATXN7L3, PNMA8A, CTNNA1, PNMA1, SPIN1, NOL4L, ZNF618, NECTIN1, CELSR1, SLC38A1, ZC4H2, CCDC8, FRAS1, LAMA5, PCDH7,
RAI1, BMF, SIPA1L2, DIP2B, AGRN, NAP1L3, ARHGEF17, PLXNA1, CERS6, KDM5B, SLC4A2, DVL3, SUCO, YWHAZ, TCAF1, ARL5B, CMTM4, TDG, VANGL2, DBN1, PANK3, BMPR2, TGIF2, DSP, NCKAP5L,
ERBB2, TLNRD1, VASH1, ROR1, RBMS1, IGSF3, MGAT5, PCDHB2, SDK2, CGNL1, ARHGAP39, PITPNA, WWC2, RBM15B, EHD3, LGR4, SHROOM3, ADGRL1, PHC1, IGF2BP1, KIAA1549, VCL, TP53BP2, PRMT6, GATAD2A,
CTNND2, RTL6, SHROOM2, RASL11B, ABI2, PTPN21, NCS1, CRMP1, FBXL7, TSPAN9, VAV2, ZMIZ1, RBM12, ZNRF3, SMO, ISYNA1, PPP4R1, FAM168B, GID8, GATA4, ERF, SREBF2, DCHS1, SEMA5A, TRIM24,
GNB1, ANKRD6, CACNA1B, DPYSL4, PACS1, CBL, ZNF711, ARHGAP1, CTC-281F24.5, ATP1A1, ADGRL3, PCDHA12, EZR, LRATD2, NAV1, CDC42BPB, SAMTOR, HDAC2, DDR1, CDK14, USP6NL, MICAL2, C1orf198, ARMCX2, MLLT11,
GLI3, EIF4G2, STRN4, SMARCA4, PHF24, C1orf226, E2F3, ZBED4, TNRC18, ZNF48, IGF1R, ARMCX6, COL4A2, NONO, ZNF286A, SPINDOC, SMARCC1, EPHB3, DOT1L, RP11-415I12.2, MYL9, DZIP1L, SOX11, TTYH3, CMTM3,
STK39, MED1, MYO9B, PCDHA11, GTF3C4, GLI2, PTGFRN, FERMT2, RTL5, KCNH2, SALL2, MGAT3, SERINC5, SEPTIN2, MAGED1, MAGED2, CAPRIN1, BEND3, AL034550.1, ASXL1, WAC, DHX9, DACT1, SPECC1L, SH3BP4,
FZD8, MACROH2A2, CREB3L2, SMURF1, F7, EDNRA, DENND5A, POGK, XPR1, SEPTIN7, CDK12, SS18, PRKCZ, FGD1, MFHAS1, WEE1, NISCH, HNRNPA0, PTPRD, TSPYL3, NXPH2, MARCKSL1, SEMA5B, RNF2, CSRP2,
TCF3, SMARCE1, FARP1, SOX12, ITM2C, NAB1, BCL9, SLC7A1, CADM4, MACROH2A1, SDC2, ACOX3, SYNGAP1, GATA6, COL18A1, ADGRG6, UNC5B, CXADR, YWHAQ, KIRREL1, RP11-382A20.3, IPO9, CRACD, SINHCAF, TBX20,
MEGF8, FRMD4B, ROBO1, IVNS1ABP, CELF2, PRKACB, DIPK2A, TUB, CBX4, HS2ST1, KIDINS220, ASXL3, UBTD2, EMILIN2, GJC1, MAPK1IP1L, CRAMP1, C3orf52, GRIP1, CACFD1, NLGN3, TNNT2, RGL1, CDK6, JAG1,
ATXN7L3B, FAM171A1, SDC3, STMN1, MAP6, SPPL3, NPTN, GPR107, ADNP, SYNDIG1, ZCCHC3, PCDHA6, TES, CENPVL1, RP11-141O19.1, CRY1, DCTN5, FBLIM1, KCNMB4, DNAJC6, LARP1, PCDHA8, PLCG1, DAPK1
